Organism: Xenopus laevis
Source: Gene Ontology annotations
Aspect: biological process
Evidence codes: IEA electronic annotation; ISA sequence alignment

Genes annotated directly (3):
- itpr1.L (inositol 1,4,5-trisphosphate receptor type 1 L homeolog): acts upstream of or within, IEA
- itpr1.S (inositol 1,4,5-trisphosphate receptor type 1 S homeolog): acts upstream of or within, IEA
- fkbp1a.L (FKBP prolyl isomerase 1A L homeolog): acts upstream of or within, ISA PMID:11341768

Further genes annotated to more specific terms (2):
letm1.L, letm1.S

GO term: release of sequestered calcium ion into cytosol
The process in which calcium ions sequestered in the endoplasmic reticulum, Golgi apparatus or mitochondria are released into the cytosolic compartment.
Identifier: GO:0051209
Synonyms: cytosolic release of sequestered calcium ion (Ca2+); cytosolic release of stored calcium ion (Ca2+); release of stored calcium ion (Ca2+) into cytosol
Parent terms: is a calcium ion transmembrane import into cytosol
Child terms with annotated genes: calcium export from the mitochondrion (2)
